male pseudohermaphroditism
Mus musculus, Mouse Genome Informatics, Mammalian Phenotype annotations of single-gene genotypes

pseudohermaphroditism in which the gonads are male (testes) and the karyotype is XY but the secondary sex characteristics are female-like or ambiguous

Identifier: MP:0002789
Parent terms: is a pseudohermaphroditism

Genes whose perturbation gives this phenotype (6):
- Fkbp4 (FK506 binding protein 4): Fkbp4<tm1Dvds>/Fkbp4<tm1Dvds> PMID:15831525
- Amhr2 (anti-Mullerian hormone type 2 receptor): Amhr2<tm1Bhr>/Amhr2<tm1Bhr> PMID:8895659; Amhr2<tm3(cre)Bhr>/Amhr2<tm3(cre)Bhr> PMID:12368913
- Ar (androgen receptor): Ar<Tfm>/Y PMID:5452809; Ar<tm1.1Reb>/Y PMID:14701682
- Star (steroidogenic acute regulatory protein): Star<tm1Klp>/Star<tm1Klp> PMID:10976923
- Amh (anti-Mullerian hormone): Amh<tm1Bhr>/Amh<tm1Bhr> PMID:7954809; Amh<tm3.1Bhr>/Amh<tm3.1Bhr> PMID:10571183; Amh<tm2Bhr>/Amh<tm2Bhr> PMID:10571183; 2 more
- Dhh (desert hedgehog): Dhh<tm1Amc>/Dhh<tm1Amc> PMID:11090455
